Organism: Homo sapiens
Source: Harmonizome dataset DrugBank Drug Targets
Set type: drug
Association: protein-drug associations by manual literature curation
Measurement: association by literature curation

Genes (8):
CYP2D6, CYP3A5, CYP3A7, OPRD1, OPRK1, OPRM1, ORM1, ORM2

Gene set: Oxycodone
An organic heteropentacyclic compound that has formula C18H21NO4. (Chemical Entities of Biological Interest Ontology, CHEBI_7852)
Link: http://www.drugbank.ca/drugs/DB00497
